# pyruvate biosynthetic process

Organism: Candida dubliniensis CD36
Source: Gene Ontology annotations
Aspect: biological process
Evidence codes: IEA electronic annotation

The chemical reactions and pathways resulting in the formation of pyruvate, 2-oxopropanoate.

Genes annotated directly (1):
- CDC19 (pyruvate kinase): acts upstream of or within, IEA

Identifier: GO:0042866
Synonyms: pyruvate anabolism; pyruvate biosynthesis; pyruvate formation; pyruvate synthesis
Parent terms: is a pyruvate metabolic process; is a monocarboxylic acid biosynthetic process
